Organism: Mus musculus
Source: MSigDB 2026.2.Mm, GO biological process

Members (8):
Ube3a Meak7 Zdhhc3 Akt1 Rock2 Gpr137b Lamtor1 Nmt1

Set: GOBP_REGULATION_OF_PROTEIN_LOCALIZATION_TO_LYSOSOME
regulation of protein localization to lysosome
Exact source: GO:0150031
